Compound: PD119664
Species: Homo sapiens
Database: Probes & Drugs

Targets (6):
- CHRM1 (cholinergic receptor muscarinic 1): biochemical pActivity 7.6
- CYP2D6 (cytochrome P450 family 2 subfamily D member 6 (gene/pseudogene)): biochemical pActivity 5.6
- CYP3A4 (cytochrome P450 family 3 subfamily A member 4): biochemical pActivity 5.3
- NFKB1 (nuclear factor kappa B subunit 1): biochemical pActivity 6.55
- TDP1 (tyrosyl-DNA phosphodiesterase 1): biochemical pActivity 4.9
- TSHR (thyroid stimulating hormone receptor): biochemical pActivity 4.9
